Phenotype: increased Descemet membrane thickness
Species: Mus musculus
Database: Mouse Genome Informatics, Mammalian Phenotype annotations of single-gene genotypes
Description: increased thickness of the transparent homogeneous acellular layer found between the substantia propria and the endothelial layer of the cornea
Identifier: MP:0031178
Synonyms: thick Descemet membrane; thickened Descemet membrane; thickening of Descemet membrane
Parent terms: is a abnormal Descemet membrane thickness

Genes whose perturbation gives this phenotype (1):
- Slc4a11 (solute carrier family 4, sodium bicarbonate transporter-like, member 11): Slc4a11<tm1Boet>/Slc4a11<tm1Boet> PMID:20185830; Slc4a11<tm1.1Jrcy>/Slc4a11<tm1.1Jrcy> PMID:23942972
